regulation of DNA-templated transcription (GO:0006355)
Arabidopsis thaliana, miEAA, GO Annotations indirect mature

microRNAs (14):
ath-miR160c-5p, ath-miR172c, ath-miR173-5p, ath-miR156f-5p, ath-miR402, ath-miR160a-5p, ath-miR156d-5p, ath-miR167a-5p, ath-miR156a-5p, ath-miR160b, ath-miR169a-5p, ath-miR167b, ath-miR172d-3p, ath-miR172b-3p
